# tRNA Processing R-HSA-72306

Organism: Homo sapiens
Source: Enrichr library Reactome 2022
Set type: genes taking part in a curated pathway
Resource: https://reactome.org/download-data

Genes (105):
- THG1L (tRNA-histidine guanylyltransferase 1 like)
- AAAS (aladin WD repeat nucleoporin)
- PUS7 (pseudouridine synthase 7)
- DDX1 (DEAD-box helicase 1)
- XPOT (exportin for tRNA)
- NSUN2 (NOP2/Sun RNA methyltransferase 2)
- TRMT44 (tRNA methyltransferase 44 homolog)
- TYW1 (tRNA-yW synthesizing protein 1 homolog)
- ADAT2 (adenosine deaminase tRNA specific 2)
- NUP43 (nucleoporin 43)
- TYW5 (tRNA-yW synthesizing protein 5)
- TRMT10A (tRNA methyltransferase 10A)
- LCMT2 (leucine carboxyl methyltransferase 2)
- CPSF1 (cleavage and polyadenylation specific factor 1)
- NUP107 (nucleoporin 107)
- POM121 (POM121 transmembrane nucleoporin)
- FTSJ1 (FtsJ RNA 2'-O-methyltransferase 1)
- TSLIG1 (tRNA splicing ligase complex subunit 1)
- NUP160 (nucleoporin 160)
- CDKAL1 (CDKAL1 threonylcarbamoyladenosine tRNA methylthiotransferase)
- MTO1 (mitochondrial tRNA translation optimization 1)
- NUP35 (nucleoporin 35)
- PYDC1 (pyrin domain containing 1)
- RPP38 (ribonuclease P/MRP subunit p38)
- NUP42 (nucleoporin 42)
- RPP25 (ribonuclease P/MRP subunit p25)
- HSD17B10 (hydroxysteroid 17-beta dehydrogenase 10)
- RPP14 (ribonuclease P/MRP subunit p14)
- CSTF2 (cleavage stimulation factor subunit 2)
- NDC1 (NDC1 transmembrane nucleoporin)
- SEH1L (SEH1 like nucleoporin)
- RPP21 (ribonuclease P subunit p21)
- THADA (THADA armadillo repeat containing)
- NUP50 (nucleoporin 50)
- NUP214 (nucleoporin 214)
- EPRS1 (glutamyl-prolyl-tRNA synthetase 1)
- NUP133 (nucleoporin 133)
- PRORP (protein only RNase P catalytic subunit)
- WDR4 (WDR4 tRNA N7-guanosine methyltransferase non-catalytic subunit)
- POP5 (POP5 ribonuclease P/MRP subunit)
- TSEN54 (tRNA splicing endonuclease subunit 54)
- NUP205 (nucleoporin 205)
- QTRT1 (queuine tRNA-ribosyltransferase catalytic subunit 1)
- ADAT1 (adenosine deaminase tRNA specific 1)
- NUP153 (nucleoporin 153)
- LAGE3 (L antigen family member 3)
- TSEN2 (tRNA splicing endonuclease subunit 2)
- NUP88 (nucleoporin 88)
- NUP210 (nucleoporin 210)
- TRIT1 (tRNA isopentenyltransferase 1)
- TRMT61A (tRNA methyltransferase 61A)
- DUS2 (dihydrouridine synthase 2)
- TRMU (tRNA mitochondrial 2-thiouridylase)
- RTCB (RNA 2',3'-cyclic phosphate and 5'-OH ligase)
- SEC13 (SEC13 homolog, nuclear pore and COPII component)
- TRMT6 (tRNA methyltransferase 6 non-catalytic subunit)
- TRMT112 (tRNA methyltransferase activator subunit 11-2)
- RAN (RAN, member RAS oncogene family)
- NUP54 (nucleoporin 54)
- TRDMT1 (tRNA aspartic acid methyltransferase 1)
- RNASE7 (ribonuclease A family member 7)
- ALKBH8 (alkB homolog 8, tRNA methyltransferase)
- TP53RK (TP53 regulating kinase)
- TPR (translocated promoter region, nuclear basket protein)
- POP7 (POP7 ribonuclease P/MRP subunit)
- TSLIG3B (tRNA splicing ligase complex subunit 3B)
- PUS3 (pseudouridine synthase 3)
- NUP188 (nucleoporin 188)
- GTPBP3 (GTP binding protein 3, mitochondrial)
- CTU2 (cytosolic thiouridylase subunit 2)
- TYW2 (tRNA wybutosine-synthesizing protein 2)
- NUP62 (nucleoporin 62)
- RPP30 (ribonuclease P/MRP subunit p30)
- RTRAF (RNA transcription, translation and transport factor)
- TSEN15 (tRNA splicing endonuclease subunit 15)
- TRMT13 (tRNA methyltransferase 13)
- METTL1 (methyltransferase 1, tRNA methylguanosine)
- COLEC12 (collectin subfamily member 12)
- NUP58 (nucleoporin 58)
- TYW3 (tRNA-yW synthesizing protein 3 homolog)
- URM1 (ubiquitin related modifier 1)
- NSUN6 (NOP2/Sun RNA methyltransferase 6)
- CPSF4 (cleavage and polyadenylation specific factor 4)
- TRNT1 (tRNA nucleotidyl transferase 1)
- POM121C (POM121 transmembrane nucleoporin C)
- RPP40 (ribonuclease P/MRP subunit p40)
- RANBP2 (RAN binding protein 2)
- OSGEP (O-sialoglycoprotein endopeptidase)
- TRMT9B (tRNA methyltransferase 9B (putative))
- TRMT11 (tRNA methyltransferase 11)
- ELAC2 (elaC ribonuclease Z 2)
- NUP37 (nucleoporin 37)
- CTU1 (cytosolic thiouridylase subunit 1)
- TRMT5 (tRNA methyltransferase 5)
- QTRT2 (queuine tRNA-ribosyltransferase accessory subunit 2)
- NUP98 (nucleoporin 98 and 96 precursor)
- PUS1 (pseudouridine synthase 1)
- NLRP2B (NLR family pyrin domain containing 2B)
- NUP155 (nucleoporin 155)
- NUP85 (nucleoporin 85)
- NUP93 (nucleoporin 93)
- ADAT3 (adenosine deaminase tRNA specific 3)
- TRMT10C (tRNA methyltransferase 10C, mitochondrial RNase P subunit)
- TRMT61B (tRNA methyltransferase 61B)
- TSEN34 (tRNA splicing endonuclease subunit 34)
